Organism: Mus musculus
Source: DIANA-TarBase v9

Targets supported by HITS-CLIP (2):
Ywhag, Card19

Targets supported by qCLASH (2):
- mt-Cytb (cytochrome b, mitochondrial)
- Srsf6 (serine and arginine-rich splicing factor 6)

microRNA: mmu-miR-339-3p
